Ceruloplasmin deficiency
Homo sapiens, DisGeNET, all sources

UMLS: C0878682
Class: Disease or Syndrome

Score 0.3 or more (2):
CP, SLC40A1

Score below 0.1, mostly text-mined (6):
- ATP7B (ATPase copper transporting beta)
- HAMP (hepcidin antimicrobial peptide)
- PANK2 (pantothenate kinase 2)
- BDNF (brain derived neurotrophic factor)
- FXN (frataxin)
- HFE (homeostatic iron regulator)
